Organism: Danio rerio
Source: Alliance of Genome Resources disease annotations
Evidence codes: IEA electronic annotation

Associated genes (1):
- pex7 (peroxisomal biogenesis factor 7): implicated via orthology, IEA based on PEX7 (Hsa), Pex7 (Dme)

Disease: peroxisome biogenesis disorder 9B
A peroxisomal biogenesis disorder that is characterized by the overlapping phenotypes of neonatal adrenoleukodystrophy and infantile Refsum disease and that has material basis in homozygous or compound heterozygous mutation in the PEX7 gene on chromosome 6q23.
Identifier: DOID:0081438
Synonyms: Adult Refsum Disease, 2; PBD9B; Peroxisome biogenesis disorder, complementation group 9; Peroxisome biogenesis disorder, PEX7-related, atypical
Parent terms: is a autosomal recessive disease; is a peroxisomal biogenesis disorder; is a Refsum disease
